ZNF555 (zinc finger protein 555)
Homo sapiens, ChEA3 tissue library, lymphatic

Content: genes co-expressed with the factor in samples of this tissue

Co-expressed genes (300):
ZNF557, TCF23, COL28A1, ZNF570, RP11-286N22.8, NUBPL, STRN3, ZRANB3, COX18, ZNF200, AP4S1, MCM9, RILPL1, CCDC138, C8orf34, LRRC74B, ZNF791, TTYH1, LRP2BP, RP11-820K3.3, ABRAXAS1, ZNF234, ZNF8, PCDHGB8P, RP11-169L17.3,
ANKAR, ABCB9, ZNF347, HOATZ, SLC36A3, NUP43, ZNF43, RP11-390M11.1, AL049794.1, LRCH3, ZNF708, SYCP3, ANGEL2, DAND5, ZNF587B, AP005901.1, SAMD5, TVP23A, BCL2L14, ZNF626, ZNF264, UNC5A, TERF2, ZNF483, OLA1P2,
GYG2P1, PTGES3L, AC002985.3, TMEM266, ZNF714, AC105339.1, CREBRF, ZNF724, ZNF583, ABHD1, INO80, CYP1A2, TPTE2P6, RP11-153M7.3, LEMD3, FBXL18, MDS2, UNGP1, RC3H1, CTD-2245F17.3, AGO3, SNAPC3, GPR37L1, RPL12P11, EGLN1P1,
SLC52A1, HELQ, USHBP1, RP11-737O24.3, CYB5R5, NPAP1, TAS2R13, ZNF616, SEC14L6, ZNF852, ZSCAN2, RP1L1, GLIPR1L2, ZFP30, RP5-961K14.2, ZNF527, NCMAP, OPRD1, AP4E1, ZNF169, CDC20B, PXMP4, CENPUP2, IFT81, KLHDC1,
ZNF283, ZNF766, RNFT2, DLEC1, PGBD4, TTLL11, FBXL20, RP11-56B16.1, ZNF607, TERB2, WHAMM, SEC14L4, ZFP91-CNTF, RP11-266L9.1, HLA-V, PEAK3, TADA2A, LRRC57, TAS2R43, AC068044.1, TSPAN19, FERP1, FANCD2OS, MAGEB10, GGNBP1,
SLC9A4, ACOXL, FNBP1P1, HCN1, FAM227B, TMEM236, SH3GL1P2, PKNOX2, FUT1, MAK, RP11-775J23.2, BRD4, SLC37A2, RPP14, RAD52, TMEM268, CABP4, ZNF805, ZNF665, ACP4, AC006946.12, MEF2C, CTD-2369P2.10, MARK2, CREG2,
ZNF561, LLPH, AP003068.18, PPARGC1B, RPS4XP13, RP11-34P1.1, SLC34A3, ZFP69, RP13-228J13.8, BLOC1S3, TBC1D30, SLC29A4, DACH2, C11orf42, ZNF148, RP11-355K23B.1, DLK2, NANOGNB, CTD-2207O23.10, USP12PY, CTB-134H23.3, ZNF268, LIX1L, DOC2A, KRT18P36,
RP11-753B7.2, HS6ST1P1, CRISP3, POM121L8P, TMEM192, ZNF99, ZNF568, CALM2P2, MTND4P22, LRRC2, KRT18P47, S100A11P1, CTD-2555K7.3, RP11-543P15.1, RP11-486O13.3, NUAK2, ZNF808, HERC2P8, ICE2P2, ABHD17AP4, CATSPER2, SLC35E3, DHX36, UBE2V1P2, PSMD7P1,
RP11-1134I14.4, AL023875.1, TCTN2, RP11-446E9.1, TLCD3B, HERC2P5, AC111200.2, BMS1P9, BTNL8, RUNDC1, PROK1, DAPK2, FCAR, RP1-13D10.3, ZNF556, ZFX, RBSN, RAB3IP, PDCD6IPP2, KCNG1, HNRNPCP3, RP11-460N20.7, RPS6KC1, AMN1, RP11-172F4.2,
SLC16A6P1, ZNF506, RP11-356C4.6, ATP5MC2P4, MRPL42, ZNF675, AC136289.1, BEND3P2, DDX25, ZNF329, TAF1A, RP11-302B13.5, CTD-2192J16.17, NUTM2E, ERV3-1, SIRPAP1, MDN1, SYT5, NDST4, PCYT1B, SUCLG2P2, PFN1P2, UBQLN4P1, OLIG1, KCNH8,
CTD-3035D6.1, METTL16, ZNF250, ADGRE3, IGLC5, SP3P, P2RY2, CNDP1, GKAP1, HNRNPKP4, P2RX5-TAX1BP3, ZFP37, RP11-229P13.2, RP5-979D14.1, CHURC1-FNTB, GP5, ILDR1, RP11-350J20.9, FAM120C, AIRIM, RP11-673D15.8, ZFP82, ENPP7P11, SIRAL1, FAM131A,
ZNF875, DENND4A, SMG1P7, ZNF18, HERC4, EFHB, XKR9, TLK2, CEP104, APAF1, CHRNB4, TSLIG2, FAM221A, ZNF429, HOOK3, CMTM5, TNNT2, RABEP1, FNIP1, TNRC6B, CAPRIN2, ZNF440, NCOR1, USP24, JMJD1C
